Organism: Homo sapiens
Source: Harmonizome dataset GeneRIF Biological Term Annotations
Set type: biological term
Association: gene-biological term associations from literature-supported statements describing functions of genes
Measurement: association by literature curation

Genes (13):
- ABCA1 (ATP binding cassette subfamily A member 1)
- ABCE1 (ATP binding cassette subfamily E member 1)
- BST2 (bone marrow stromal cell antigen 2)
- BTRC (beta-transducin repeat containing E3 ubiquitin protein ligase)
- DDX6 (DEAD-box helicase 6)
- EIF2A (eukaryotic translation initiation factor 2A)
- ITGB2 (integrin subunit beta 2)
- LEF1 (lymphoid enhancer binding factor 1)
- OTUB1 (OTU deubiquitinase, ubiquitin aldehyde binding 1)
- PLEKHA8 (pleckstrin homology domain containing A8)
- PPP1R15B (protein phosphatase 1 regulatory subunit 15B)
- STAT2 (signal transducer and activator of transcription 2)
- UBR4 (ubiquitin protein ligase E3 component n-recognin 4)

Gene set: coopts
